Organism: Rattus norvegicus
Source: Alliance of Genome Resources disease annotations
Evidence codes: IEA electronic annotation

Associated genes (1):
- Acadm: implicated via orthology, IEA based on ACADM (Hsa), Acadm (Mmu), Mcad (Dme)

Disease: medium chain acyl-CoA dehydrogenase deficiency
A lipid metabolism disorder that is characterized by a deficiency of the enzyme medium chain acyl-CoA dehydrogenase that results in the inability to convert medium chain fatty acids to energy, particularly during fasting.
Identifier: DOID:0080153
Synonyms: ACADMD; ACADM deficiency; Carnitine Deficiency Secondary To Medium-Chain Acyl-Coa Dehydrogenase Deficiency; deficiency of medium-chain acyl-coa dehydrogenase; MCAD; MCAD deficiency
Parent terms: is a lipid metabolism disorder
